Organism: Homo sapiens
Source: Harmonizome dataset GeneRIF Biological Term Annotations
Set type: biological term
Association: gene-biological term associations from literature-supported statements describing functions of genes
Measurement: association by literature curation

Genes (8):
- CASP8 (caspase 8)
- CMA1 (chymase 1)
- CTSL (cathepsin L)
- FTL (ferritin light chain)
- IL6 (interleukin 6)
- MAPK8 (mitogen-activated protein kinase 8)
- SERPINB3 (serpin family B member 3)
- SERPINB4 (serpin family B member 4)

Set: scca1
